# 16912175-SuppTable3b

Organism: Homo sapiens
Source: Harmonizome dataset GeneSigDB Published Gene Signatures
Set type: PubMedID
Association: gene-PubMedID associations by PubMedID of publication reporting gene signature
Measurement: association by data aggregation

Genes (345):
CCDC74A, TMEM231, ARSD, CCDC81, VWA5A, FCRLA, FBXO15, VPS37B, MORN3, ALDH3B1, AK9, CHST9, SPA17, AK7, PLAAT2, BASP1, SCGB2A1, C1orf87, SPAG6, B9D1, PTPRN2, DNAAF1, SLPI, MORN5, DAW1,
CFAP210, TCEA3, PACRG, ADIRF, PAX5, CFAP126, ZBBX, CFAP251, AKR1C3, CABCOCO1, IFT57, AHNAK2, UPK1B, CFAP52, PRR15, MSMB, BCO2, ASS1, EZR, CAPS, LRG1, CKB, ODAD2, SLC44A4, DYNLRB2,
DRC8, CD55, VILL, ANKRD35, PRDX1, C6orf118, DUOX1, TACC2, TTC9, DNAL1, WDR54, CIMAP1B, C19orf33, MS4A1, WDR13, DYNLT5, FAM149A, ELF3, CGN, NQO1, EPPK1, VTCN1, NEK11, S100A9, CLDN10,
CLDN7, RIBC2, CFAP161, TTC21A, IFTAP, FANK1, UBXN10, CFAP90, TUBB2A, CHST6, SNTN, AGBL2, SPATA18, LRRIQ3, GON7, SAA1, DNAI7, PIH1D2, MAP3K19, ANXA11, SPATA33, DNAI3, CIMIP1, POR, CCDC17,
ARMC3, PROM1, MDH1B, SLC16A5, PIERCE1, KRT4, CIB1, TSPAN1, BBOF1, TTC29, TRAK1, ADSS1, NBEA, TUBB3, RN7SK, ABLIM1, DNAH9, SLC60A1, HYDIN, LZTFL1, VWA3B, CFAP300, P4HTM, GCLM, ROPN1L,
AQP3, RSPH4A, ALOX15, RRAD, DRC2, ST6GALNAC1, SLC22A4, EPB41L4B, PIAS3, OMG, SPAG17, ADH1C, FAM216B, RSPH10B2, MUC1, CLXN, MGLL, ATP10B, ERICH3, C11orf52, DNAH12, IL20RA, TNFSF11, FAM81B, DNAH2,
MS4A8, BANK1, ALDH3B2, ZMYND12, TSPAN6, LRRC10B, CCDC190, LTF, PI3, MORN2, CFAP276, PRR18, MUC4, MUC16, LRP11, TMPRSS4, LCN2, TPPP, DNAH5, SPATA17, FOXJ1, FAM3B, ZFYVE21, PDZK1IP1, SLC27A2,
TJP3, TMEM190, TCL1A, VNN3P, CYP4B1, CFAP263, CSTB, CFB, CDH26, FAM174B, BNIPL, KRT14, EPPIN, PIGR, EFHC1, LRRC34, CC2D2A, CFAP206, DNAI1, POU2AF1, DNAH7, KCNE1, PSENEN, C7orf57, KRT7,
CR2, DNALI1, IFT172, TUBB4B, DRC1, SELENBP1, TMEM154, FAM229B, MYO7A, SERINC4, CFAP47, SPAG1, CRACDL, RHOV, SERPINB3, SNORA63, DHCR24, DNAAF6, SIX2, CFAP299, TMEM40, EML6, PRDX5, FAM3D, SLC22A16,
SAXO2, CATSPERD, S100P, CAPN9, C1orf116, ABCA13, SYTL4, GSTA1, TNFRSF21, SPMIP6, DNER, BACE2, CDHR3, GSTA3, ALDH1L1, PRSS23, PTGR1, TUBA1A, TEKT1, KATNB1, AGR2, ADGRF1, BPIFB1, RSPH1, DNAI2,
CFAP95, SERPINB6, DNAI4, SYNGR1, MIR34C, FMO5, CD19, SPEF2, FAM131A, TUBA4B, INAVA, ATP12A, PCP4L1, SERPINB4, KCNRG, ERICH5, DMKN, RIBC1, TOX3, CFAP53, HOATZ, DRC3, TMC5, STOML3, TSGA10,
H2BC21, DRC11, SYBU, PLCE1, CAPSL, TUBB4A, MUC20, PPIL6, ECRG4, CXXC5, SMDT1, EVA1C, CIMAP3, TTC12, CCDC181, EFHB, CFAP184, WFDC2, RALGPS2, ABHD14B, CETN2, CIMIP2B, KLHDC9, CCNO, B3GNT7,
MT1E, SLC2A10, FKBP1B, CFAP43, FUT2, CFAP45, CES1, TOGARAM2, ANKRD37, CLIC6, DNAH10, TRIM7, AKAP14, IMPA2, TFF3, DRC9, TMC4, DNAAF4, MYO1D, RSPH9, COBL, ARMC2, TMEM45B, SERPINB7, SMIM5,
TEKT2, VPREB3, CRYL1, NMU, SCGB1A1, IFT54, KLF8, CR1, ZMYND10, CXCL1, RNU1-1, CLIC3, DRC10, DNAJA4, MUC13, ENKUR, RBM24, TEX9, ODAD1, SORBS2

Study: PMID:16912175
Link: http://genesigdb.org/genesigdb/signaturedetail.jsp?signatureId=16912175-SuppTable3b
